Organism: Homo sapiens
Source: DSigDB
Evidence: PubChem bioassay activity

Targets (17):
- APOBEC3G (apolipoprotein B mRNA editing enzyme catalytic subunit 3G): Average IC50 10.61 uM
- KAT2A (lysine acetyltransferase 2A): Potency 28.1838 uM
- DLD (dihydrolipoamide dehydrogenase)
- CDC25B (cell division cycle 25B)
- MPI (mannose phosphate isomerase)
- APAF1 (apoptotic peptidase activating factor 1)
- MCL1 (MCL1 apoptosis regulator, BCL2 family member)
- PLIN5 (perilipin 5)
- ALDH1A1 (aldehyde dehydrogenase 1 family member A1): Potency 14.1254 uM
- GAPDH (glyceraldehyde-3-phosphate dehydrogenase)
- BAZ2B (bromodomain adjacent to zinc finger domain 2B): Potency 39.8107 uM
- EHMT2 (euchromatic histone lysine methyltransferase 2): Potency 8.9125 uM
- STAT3 (signal transducer and activator of transcription 3)
- ABHD5 (abhydrolase domain containing 5, lysophosphatidic acid acyltransferase)
- HPGD (15-hydroxyprostaglandin dehydrogenase): Potency 7.9433 uM
- DUSP1 (dual specificity phosphatase 1)
- MAPT (microtubule associated protein tau): Potency 2.5119 uM; Potency 4.4668 uM

Compound: 1,2-NAPHTHOQUINONE
